TMEM256-PLSCR3
Homo sapiens, miEAA, NPInter mature

microRNAs (5):
- hsa-miR-124-3p
- hsa-miR-149-3p
- hsa-miR-29a-3p
- hsa-miR-29b-2-5p
- hsa-miR-29c-3p
